Gene set: cldn3
Species: Homo sapiens
Database: Harmonizome dataset GeneRIF Biological Term Annotations
Description: claudin 3. Tight junctions represent one mode of cell-to-cell adhesion in epithelial or endothelial cell sheets, forming continuous seals around cells and serving as a physical barrier to prevent solutes and water from passing freely through the paracellular space. These junctions are comprised of sets of continuous networking strands in the outwardly facing cytoplasmic leaflet, with complementary grooves in the inwardly facing extracytoplasmic leaflet. The protein encoded by this intronless gene, a member of the claudin family, is an integral membrane protein and a component of tight junction strands. It is also a low-affinity receptor for Clostridium perfringens enterotoxin, and shares aa sequence similarity with a putative apoptosis-related protein found in rat. [provided by RefSeq, Jul 2008] (NCBI Entrez Gene Database, 1365)
Set type: biological term
Association: gene-biological term associations from literature-supported statements describing functions of genes
Measurement: association by literature curation

Genes (8):
- AHRR (aryl hydrocarbon receptor repressor)
- CDKN2A (cyclin dependent kinase inhibitor 2A)
- CLDN3 (claudin 3)
- CLDN4 (claudin 4)
- CLDN5 (claudin 5)
- DDR1 (discoidin domain receptor tyrosine kinase 1)
- EPCAM (epithelial cell adhesion molecule)
- MT1G (metallothionein 1G)
